Organism: Homo sapiens
Source: Harmonizome dataset HMDB Metabolites of Enzymes
Set type: metabolite
Association: protein-metabolite associations by manual literature curation
Measurement: association by literature curation

Genes (80):
PITPNA, PLCD4, PIGM, PIGQ, PLSCR4, PLCE1, PLCB2, PLCB1, ACAP1, PLCG2, PLCZ1, ATP11A, ATP8B2, PIGZ, ATP8A2, ATP10B, PLEKHA8, ATP10A, PLCH1, PLCG1, PLTP, PTDSS2, PITPNM1, PITPNM3, PIGU,
PIK3CG, PIGV, PIGA, ATP11C, PIK3CB, PIGO, PLCH2, PLCD3, PIGH, PIK3CD, PIGS, INPPL1, PIGN, ATP8A1, CAVIN2, PREX1, PLCD1, PLCXD1, INPP5D, PLSCR1, PITPNM2, PIGW, PLCB4, PIGX, PLCXD2,
PLA1A, PIP4P2, PIGY, PITPNC1, PITPNB, ATP8B4, PISD, PIP4P1, PTDSS1, PIK3C3, ATP8B1, TPTE2, PTEN, PIGF, PIGG, PLSCR2, PIGT, PIGC, PIK3CA, PLSCR3, ATP9A, ASAP1, PLCXD3, PIGB, PIGL,
ATP10D, PLCB3, ATP11B, ATP8B3, PLSCR5

Gene set: PIP(16:0/18:0)
Link: http://www.hmdb.ca/metabolites/HMDB09923
